microRNA set: daunorubicin metabolic process (GO:0044597)
Species: Mus musculus
Database: miEAA, GO Annotations indirect mature

microRNAs (4):
mmu-miR-694, mmu-miR-448-5p, mmu-miR-188-5p, mmu-miR-3968
